Set: taci
Species: Homo sapiens
Database: Harmonizome dataset GeneRIF Biological Term Annotations
Set type: biological term
Association: gene-biological term associations from literature-supported statements describing functions of genes
Measurement: association by literature curation

Genes (12):
TNFRSF17, SDC1, CD40, ICOS, TNFSF13B, TNFRSF13C, TNFRSF13B, CD19, ADAM10, TLR9, TNFSF13, SH2D1A
